# ChIP_TCFCP2L1_18555785

Organism: Homo sapiens
Source: Harmonizome dataset ESCAPE Omics Signatures of Genes and Proteins for Stem Cells
Set type: PubMedID
Association: gene-PubMedID associations by PubMedID of publication reporting gene signature
Measurement: association by data aggregation

Genes (1911):
A4GALT, AAK1, AARS1, AASDHPPT, ABCA8, ABCB6, ABCC4, ABCF2, ABCG4, ABHD1, ABHD10, ABHD4, ABL1, ABLIM2, ACAD8, ACADSB, ACER2, ACKR3, ACOT7, ACOT8, ACP2, ACP5, ACTG1, ACTL7A, ACTN4,
ACTR1A, ACTR2, ACTR3, ACY1, ADAM17, ADAM23, ADAMTS17, ADAMTS19, ADAMTSL4, ADARB1, ADD1, ADGRB2, ADGRG1, ADGRV1, ADHFE1, ADIPOR1, ADM, ADNP, ADPRHL1, AFAP1L1, AFG1L, AFG3L2, AGPS, AHCTF1, AHDC1,
AHNAK, AIFM2, AIG1, ALDOA, ALOX12, ALX4, AMER3, AMN, AMOTL2, AMT, ANAPC10, ANAPC11, ANGPTL2, ANKH, ANKLE2, ANKRD11, ANKRD13A, ANKRD27, ANKRD33B, ANKRD34A, ANKRD9, ANKS3, ANLN, ANO6, ANXA8,
AP1G1, AP1G2, AP1S1, AP2A2, AP3B1, AP5B1, APBA2, APEX1, APH1B, APLNR, APOO, AQP3, ARAP1, ARF6, ARFGAP2, ARFGAP3, ARHGAP12, ARHGAP17, ARHGAP29, ARHGAP45, ARHGAP9, ARHGEF10, ARHGEF12, ARHGEF19, ARHGEF39,
ARHGEF9, ARID1A, ARID3A, ARID3C, ARID4A, ARIH1, ARL15, ARL4A, ARL4D, ARL5B, ARL6, ARMC10, ARMCX1, ARMH1, ARPC1A, ARPC2, ARPC4, ARRDC1, ARRDC5, ARV1, ARVCF, AS3MT, ASAP3, ASPSCR1, ASRGL1,
ATE1, ATF1, ATF3, ATG16L1, ATG4B, ATOSB, ATOX1, ATP10D, ATP12A, ATP1A1, ATP1B1, ATP5F1C, ATP5MJ, ATP5PF, ATP6V0A1, ATP6V0B, ATP6V0D1, ATP6V0D2, ATP6V1A, ATRAID, ATXN2L, AVPR1A, AZIN1, B3GALT5, B3GNT8,
B4GALNT4, B4GALT1, B4GALT4, B4GALT5, B4GALT7, BABAM2, BAG3, BAG6, BAIAP2L1, BAMBI, BAZ2A, BCAM, BCAR1, BCAT1, BCAT2, BCL6B, BCL9L, BCLAF3, BCR, BEND5, BICD1, BIN1, BIN3, BMP2K, BMPER,
BMPR2, BOLA1, BOLA3, BOP1, BRAT1, BRD4, BRDT, BRI3BP, BRME1, BRPF1, BRWD1, BSCL2, BSPRY, BTAF1, BTF3, BTG1, BTG3, C16orf54, C16orf90, C1QL3, C20orf96, C21orf91, C2CD4C, C2orf76, C3orf62,
C5orf22, C5orf34, C6orf89, C8orf48, CA14, CA3, CABIN1, CABYR, CACNA1G, CACNA1H, CACTIN, CADPS, CALCOCO1, CALHM5, CALM1, CAMK1, CAMK1D, CAMK2G, CAMKMT, CAND2, CANT1, CANX, CAPN1, CAPN5, CAPRIN2,
CARS1, CASP8AP2, CASS4, CAST, CASTOR1, CASTOR3P, CASZ1, CBR3, CBX8, CC2D1A, CC2D1B, CCAR1, CCDC117, CCDC14, CCDC15, CCDC160, CCDC3, CCDC40, CCDC68, CCDC71, CCDC87, CCHCR1, CCN2, CCNA1, CCNA2,
CCNC, CCND1, CCND3, CCNE2, CCNF, CCNG1, CCNL1, CCNL2, CCNT2, CCSAP, CCSER2, CCT4, CD151, CD164, CD244, CD80, CDC16, CDC20, CDC23, CDC42EP1, CDC42EP4, CDC42EP5, CDC42SE2, CDCA4, CDCA7,
CDHR1, CDK12, CDK18, CDK19, CDK2, CDK2AP2, CDKL3, CDKN1A, CDKN1B, CDKN2AIP, CDKN2B, CDKN2C, CDKN2D, CDNF, CDPF1, CDR2L, CDRT4, CDS1, CDS2, CEBPG, CELSR1, CELSR2, CELSR3, CENPK, CENPU,
CEP128, CEP41, CEP55, CEP57, CEP95, CEPT1, CERKL, CERS5, CETN2, CFAP119, CFAP210, CFAP298, CFAP299, CFAP52, CFL1, CGAS, CHD9, CHIC2, CHP2, CHPF, CHPT1, CHRND, CHTF8, CIAO2A, CIMAP2,
CINP, CISH, CITED2, CKLF, CLCN2, CLDN3, CLDN5, CLDN9, CLDND1, CLEC2D, CLIC3, CLK4, CLMB, CLN8, CLNS1A, CLOCK, CLTA, CLYBL, CMC1, CMKLR2, CMTM7, CNGA4, CNIH4, CNNM1, CNNM2,
CNOT10, COBL, COBLL1, COG4, COL2A1, COMMD2, COPB1, COPE, COPS4, COPS7A, COPS8, COQ10B, CORO1A, CORO2B, COX14, COX5B, CPAP, CPEB1, CPT1A, CPT1B, CRABP1, CRAT, CRCP, CREB3, CRIPTO,
CRISPLD1, CRKL, CROT, CRYAA, CRYBA2, CSNK1A1, CSRP2, CST3, CSTF2, CSTF3, CTBP1, CTC1, CTDSPL2, CTNNA1, CTNNAL1, CTNNB1, CTSD, CUEDC1, CUL4A, CUTA, CXADR, CXXC5, CYB5B, CYBA, CYP1B1,
CYP24A1, CYP26A1, CYP2S1, CYP39A1, CYP4F3, CYTH1, DAAM1, DAB1, DAB2, DAB2IP, DACT3, DAD1, DAG1, DAP3, DBR1, DCAF12, DCP1A, DCTN4, DCUN1D3, DCUN1D4, DDAH1, DDB2, DDIT4L, DDX42, DDX49,
DDX5, DEAF1, DEGS2, DENND1A, DEPDC1B, DEPDC7, DERL2, DERL3, DEUP1, DGAT2, DGUOK, DHCR7, DIAPH3, DICER1, DIMT1, DIPK1B, DISP3, DIXDC1, DLGAP4, DLL1, DMAC1, DNA2, DNAAF10, DNAAF5, DNAAF6,
DNAH14, DNAI1, DNAI3, DNAI4, DNAI7, DNAJA1, DNAJA3, DNAJB11, DNAJB13, DNAJB6, DNAJB8, DNAJC1, DNAJC10, DNAJC16, DNAJC22, DNAJC5, DNM1L, DNPEP, DNTTIP2, DOC2B, DOCK1, DOCK8, DOK5, DPCD, DPF1,
DPH3, DPH6, DPM1, DPYSL2, DRAP1, DRAXIN, DSTN, DSTYK, DTX2, DUSP10, DUSP18, DUSP6, DUT, DVL3, DYNLRB2, DYNLT2B, DYNLT4, E2F1, E2F6, E2F7, EBAG9, ECI1, ECT2, EDF1, EEF1AKMT1,
EEF1D, EEF2, EEF2KMT, EFCAB14, EFHD2, EGR4, EIF2A, EIF4E1B, EIF5A, ELF3, ELFN2, ELL3, ELMO3, ELMOD2, ELOC, ELOVL7, EMB, EMC10, EMD, EMID1, EML4, ENDOD1, ENO1, ENOPH1, ENTPD5,
ENTREP3, ENY2, EOGT, EP400, EPHB3, EPHX3, EPM2AIP1, EPRS1, EPS15, ERBIN, ERCC8, ERI2, ESYT2, ESYT3, ETFDH, ETNK2, EXOC2, EXOG, EXT1, FA2H, FABP3, FAF1, FAM110C, FAM117B, FAM13B,
FAM149B1, FAM162A, FAM168A, FAM219B, FAM221B, FAM229B, FAM234A, FAM53A, FANCA, FANK1, FAT1, FBLN1, FBXL13, FBXL14, FBXL15, FBXL3, FBXL4, FBXL5, FBXO15, FBXO27, FBXO36, FBXO6, FCF1, FCGR2B, FCGRT,
FCHO2, FECH, FERRY3, FETUB, FGF17, FGF19, FGG, FIGNL1, FKBP1B, FKBP3, FKBP4, FKRP, FLVCR1, FMNL3, FMR1, FNDC3A, FOXJ3, FOXP2, FOXP4, FTSJ3, FUBP1, FUT4, FUT8, FUT9, FXN,
FXYD4, FXYD5, FYRD1, FYTTD1, FZD6, GAA, GABARAPL1, GABPB1, GABRP, GAD2, GADD45A, GADD45G, GAL3ST4, GALK2, GALNT13, GALNT14, GALNT18, GAMT, GAS1, GAS2L1, GATAD2A, GBA1, GCA, GCNT2, GDPD5,
GET4, GFPT1, GFRA3, GFRA4, GFUS, GGA1, GGNBP1, GGTA1P, GHDC, GINS2, GJA1, GJB3, GJC1, GLI2, GLRX3, GLS, GLUD1, GMCL1, GMFG, GNAI2, GNB1L, GNB2, GNPDA1, GOLGA1, GOLM2,
GPATCH1, GPATCH11, GPBP1, GPC6, GPHN, GPN2, GPR107, GPR12, GPR137, GPR146, GPRC5A, GPT2, GPX1, GRB14, GRIA4, GRN, GSC, GSTM2, GSTZ1, GTF2A1, GTF2I, GTF3C3, GTF3C5, GTPBP8, GTSE1,
GUCA2A, GUF1, GUK1, GULP1, GXYLT1, GZF1, H1-10, H2AC11, H2BC13, H2BC7, H3C4, H4C14, H6PD, HAAO, HABP4, HACD4, HADHA, HAGH, HAGHL, HAND1, HARBI1, HARS1, HAS3, HAUS8, HCCS,
HCK, HDAC3, HDAC6, HDGF, HEATR5B, HECTD3, HECW2, HERPUD2, HES3, HES6, HEXB, HHEX, HIBCH, HIF1A, HIF3A, HIGD1A, HILPDA, HINT3, HIP1, HIRA, HIVEP1, HIVEP2, HLTF, HMGA1, HMGB2,
HMGN5, HMGXB4, HNRNPLL, HOOK2, HOOK3, HOXC12, HOXD1, HOXD9, HPDL, HPS1, HPS6, HS2ST1, HS6ST1, HSD17B11, HSF1, HSH2D, HSP90B1, HSPA14, HSPA1L, HSPA5, HSPA8, HSPB1, HSPB8, HSPBAP1, HSPD1,
HSPE1, HTR1B, HTR2C, HTRA1, HTRA4, IAH1, ICA1, ICA1L, ICMT, ID3, IDH3A, IDNK, IDUA, IFITM3, IFNAR1, IFT22, IFT27, IGFALS, IGFBP2, IGFBP5, IGSF5, IGSF9, IL10RA, IL17RB, IL17RC,
IL17RD, IL34, ILK, IMPA2, IMPDH2, INAVA, ING3, INPP5J, INSL3, INSM2, INTS10, INTS11, INTS3, INTS6, INVS, IPMK, IRAK1BP1, IRF1, IRF9, IRX1, ISOC1, ITFG1, ITGA11, ITGA5, ITGAV,
ITGB5, ITM2B, ITPKA, IVD, IVNS1ABP, IWS1, JAK3, JKAMP, JPT2, KANK1, KANK2, KANSL3, KAT8, KATNB1, KCNAB2, KCNB1, KCNC2, KCNC4, KCNIP3, KCNJ4, KCNJ8, KCNK4, KCNMA1, KCNT2, KCTD12,
KCTD19, KCTD21, KCTD4, KCTD9, KDM5C, KDM6B, KHDRBS3, KICS2, KIF18B, KIF1B, KIF21A, KIF26B, KIF3C, KIF5C, KIFC2, KIN, KIR3DL2, KIRREL2, KIT, KLF13, KLF8, KLHL2, KLHL25, KLHL34, KLHL4,
KLK9, KMT2B, KMT5C, KPNB1, KRABD3, KRCC1, KRT222, KRT23, KRTAP5-5, L3HYPDH, LACTB2, LAMA5, LAPTM5, LARGE1, LARP4B, LARS2, LBR, LCK, LCLAT1, LDHAL6B, LDLR, LDLRAD3, LEMD3, LENG8, LEO1,
LEPROT, LGR6, LGTN, LHB, LIF, LIMK1, LIMS1, LIN9, LIPH, LITAF, LLGL1, LMBR1L, LNPEP, LNPK, LNX2, LOC100129924, LOC100652824, LOC101928991, LOC646862, LONRF1, LOXL2, LPCAT3, LRCH1, LRFN2, LRP12,
LRP2, LRRC42, LRRC45, LRRC61, LRRC8A, LRRC8B, LRRC8D, LRRFIP1, LRRN4, LRRN4CL, LSM11, LSM2, LTAP1, LTC4S, LY6G6E, LY75, LY96, LYN, LYRM1, MACO1, MAD2L1, MAD2L1BP, MAEL, MAF1, MAFG,
MAFK, MAML1, MAN1B1, MANEAL, MAP1LC3B, MAP2K2, MAP2K3, MAP2K7, MAP3K1, MAP3K10, MAP3K12, MAP3K5, MAP3K9, MAP4K2, MAP7, MAP7D1, MAPK14, MAPK4, MAPK6, MAPK9, MAPKAPK5, MAPRE3, MARK3, MARK4, MAT2B,
MAVS, MBD3, MBD4, MCAM, MCF2, MCM3AP, MCM4, MCOLN1, MDM2, ME2, MED12, MED19, MED21, MED23, MED27, MESD, METTL17, METTL21A, METTL26, MFSD1, MFSD11, MGAT2, MGST3, MIB2, MICAL2,
MID1, MID1IP1, MIEF2, MIF, MINAR1, MIP, MIPEP, MKKS, MKRN1, MLH1, MLPH, MMAA, MMD2, MME, MMGT1, MMP11, MMS19, MND1, MNMIP1, MNT, MOB1B, MOBP, MON1A, MON1B, MON2,
MORC3, MOV10, MPC1, MPG, MPHOSPH8, MPLKIP, MPND, MPV17L, MRM2, MRPL17, MRPL18, MRPS16, MRPS24, MRPS31, MRPS35, MRTO4, MSH5, MSH6, MSLN, MTCH2, MTHFD1, MTIF2, MTMR12, MTMR14, MTRFR,
MTVR2, MUM1, MXD3, MXD4, MYB, MYBBP1A, MYH9, MYL12A, MYO1C, MYO1E, MYO5A, MYO9B, N4BP2, N4BP3, NAA50, NAAA, NACC1, NAP1L5, NAPSA, NARF, NAV1, NCKAP5L, NDRG1, NDUFAF3, NDUFS7,
NECTIN2, NEDD4L, NEFL, NEIL2, NEK8, NEURL1B, NF2, NFKBIZ, NFX1, NGRN, NHERF1, NIBAN1, NIBAN2, NIP7, NIPSNAP2, NKAIN4, NKD2, NKTR, NKX3-1, NLRP10, NLRP14, NME3, NMRAL1, NMT2, NOD2,
NOP58, NOSIP, NOTCH1, NPAS1, NPFFR2, NPHP4, NPR2, NQO2, NR1D2, NRARP, NRBF2, NRROS, NRTN, NSD2, NSDHL, NSG2, NSRP1, NSUN6, NSUN7, NT5DC1, NTF3, NTMT1, NTN3, NUB1, NUBP1,
NUBP2, NUCB2, NUDCD1, NUDCD3, NUDT16, NUDT2, NUDT6, NUF2, NUFIP1, NUP107, NUP210, NUP214, NUP50, NUP54, NUTF2, NWD1, NXF1, NXNL1, NXPH1, OAF, OASL, ODF2, ODR4, OGA, OLIG2,
OMA1, ONECUT3, OPLAH, ORAI1, ORAI3, ORC5, OSBPL1A, OSTF1, OTOS, OTUD4, OXGR1, OXR1, PABPC1, PABPC4, PAK4, PAK5, PALM2AKAP2, PALM3, PALS2, PAM16, PANK1, PANX1, PAQR6, PARD6B, PARN,
PARP12, PARS2, PAX9, PAXIP1, PBX4, PCCB, PCDH1, PCDHGA6, PCDHGA9, PCF11, PCID2, PCIF1, PCMTD1, PCOLCE, PDCD10, PDCD2, PDCL3, PDE5A, PDE8A, PDGFC, PDHB, PDHX, PDIA4, PDIK1L, PDK1,
PDK3, PDLIM5, PDSS1, PDXK, PDZD11, PDZK1IP1, PEG3, PELI1, PES1, PEX11B, PGM3, PGRMC1, PHACTR4, PHETA1, PHF1, PHF6, PHF8, PHKB, PHOSPHO2, PIGL, PIGX, PIH1D2, PIK3R3, PIP4K2C, PIP4P2,
PIP5K1B, PITX2, PKD2, PKDREJ, PLA2G2C, PLCB1, PLCXD1, PLEKHA2, PLEKHA3, PLEKHF2, PLEKHG3, PLEKHG5, PLEKHM3, PLIN2, PLPPR1, PLS1, PLXNA1, PM20D1, PMAIP1, PMPCA, PNO1, PNPLA2, POC5, POFUT3, POLI,
POLR1B, POLR1C, POLR1D, POLR1F, POLR1H, POLR2E, POLR2H, POLR2I, POLR3D, POLR3GL, POMK, PON1, PON3, POP7, POPDC1, POU4F1, POU4F3, POU5F1, PPA1, PPARD, PPFIA3, PPFIBP1, PPFIBP2, PPHLN1, PPM1D,
PPM1H, PPM1K, PPP1CB, PPP1CC, PPP1R13B, PPP1R14D, PPP1R3C, PPP1R7, PPP1R9B, PPP2CB, PPP2R2A, PPP2R5C, PPP4R3B, PPP6R1, PPP6R3, PPWD1, PRAF2, PRAG1, PREPL, PRKAB1, PRKCB, PRKCH, PRKG1, PRKG2, PRKRIP1,
PRMT2, PROS1, PRPF3, PRPF6, PRPS1, PRR14, PRR15L, PRR3, PRRC1, PRRG2, PRRT3, PRSS27, PRTG, PRXL2A, PSAP, PSD, PSMB2, PSMB6, PSMD12, PSMD8, PSME2, PSME3IP1, PSME4, PTDSS1, PTDSS2,
PTGER3, PTMA, PTMS, PTP4A1, PTPN20, PTPN23, PTPN4, PTTG1, PWWP2B, PXK, PYCR2, PYGO2, PYM1, QARS, QRICH1, RAB11FIP4, RAB15, RAB17, RAB1A, RAB21, RAB25, RAB39A, RAB3A, RAB40B, RAB44,
RAB4A, RAB5A, RAB5C, RAB6A, RABEP2, RABL3, RACGAP1, RACK1, RAD51AP1, RAD52, RALB, RALBP1, RALY, RAMP3, RAN, RANBP3L, RAP1GDS1, RAP2A, RAPGEF3, RASA2, RASAL2, RASD1, RASGEF1B, RASGRP3, RASSF7,
RB1CC1, RBBP7, RBBP8, RBM14, RBM18, RBM24, RBM26, RBM4, RBM6, RBMX, RBMXL2, RBPJL, RBPMS, RBPMS2, RCL1, RCN1, RCOR3, RDM1, RECQL4, REEP4, RELL1, RENBP, REV1, RFNG, RFX7,
RGS2, RGS9BP, RHBDD3, RHBDF1, RHEB, RHOBTB3, RHOC, RHPN2, RIC3, RIF1, RIMOC1, RIN1, RING1, RIOX2, RLN1, RMND5B, RNASE4, RNASEH2B, RNASEK, RNF10, RNF11, RNF121, RNF125, RNF13, RNF144A,
RNF167, RNF181, RNF185, RNF224, RNF31, RNF40, RNF5, RNFT2, RNH1, RNPS1, ROGDI, RPH3A, RPL10A, RPL15, RPL22, RPL35, RPL36AL, RPL7A, RPLP2, RPS11, RPS12, RPS15A, RPS16, RPS19, RPS27,
RPS6KA1, RPTN, RPTOR, RRM1, RRM2, RRM2B, RRN3, RRP15, RSPRY1, RTL6, RTN1, RWDD1, RYBP, RYR2, S1PR2, SACK1G, SALL3, SAMD10, SAMD14, SAMD4B, SAP30L, SARS2, SART1, SBK1, SBNO2,
SCAMP1, SCAMP3, SCARB1, SCCPDH, SCHIP1, SCNN1A, SCYL3, SDC4, SEC11A, SEC14L1, SEC16A, SEC24B, SECISBP2L, SELENOH, SEMA4B, SEMA5A, SEMA5B, SEMA6C, SEPHS2, SERPINB1, SERPINE1, SERTAD3, SESN1, SESN2, SETDB2,
SFN, SFR1, SFRP2, SFXN4, SGCB, SGCD, SGO2, SGPP1, SGSM3, SGTA, SGTB, SH3BGRL3, SH3BP5L, SH3PXD2A, SHC1, SHC4, SHCBP1L, SHE, SHISA2, SHKBP1, SHLD2, SHROOM2, SIL1, SIPA1, SIPA1L2,
SIRT3, SIX1, SIX4, SKIC8, SKIL, SLC12A4, SLC12A9, SLC15A1, SLC16A13, SLC16A9, SLC18A1, SLC19A1, SLC1A5, SLC20A1, SLC25A10, SLC25A24, SLC25A27, SLC25A28, SLC25A30, SLC25A33, SLC25A36, SLC25A39, SLC25A4, SLC25A5, SLC26A11,
SLC26A6, SLC27A1, SLC2A6, SLC30A10, SLC35A2, SLC35C1, SLC35F3, SLC35H1, SLC38A9, SLC39A11, SLC39A4, SLC43A2, SLC43A3, SLC49A3, SLC49A4, SLC4A4, SLC4A7, SLC4A9, SLC5A5, SLC5A6, SLC66A1, SLC6A3, SLCO4A1, SLCO4C1, SLF2,
SLIRP, SLMAP, SLX4IP, SMAD7, SMARCA4, SMC6, SMG5, SMPD1, SMPD4, SMPDL3B, SMTNL1, SMTNL2, SNAP47, SNAPC3, SNCB, SNED1, SNN, SNRPA, SNRPB, SNTB2, SNX1, SNX11, SNX14, SNX15, SNX17,
SNX21, SNX31, SOCS1, SOCS2, SOCS3, SOCS5, SON, SORBS1, SORBS3, SOS1, SOWAHB, SOX12, SP4, SPA17, SPAG6, SPAG7, SPAG8, SPATA2L, SPATA3, SPATS1, SPECC1, SPEF1, SPEF2, SPG7, SPIN1,
SPIN4, SPINDOC, SPINT1, SPN, SPPL3, SPRED2, SPRY2, SPSB3, SPTAN1, SPTB, SRD5A3, SRRM1, SRSF2, SRSF6, SRXN1, SS18, SS18L1, SSH1, SSTR2, ST13, ST14, ST6GAL2, STAM, STARD4, STARD6,
STAT2, STIL, STIM1, STIP1, STK10, STK35, STK38L, STRA13, STRA8, STRADA, STT3B, STX12, STX1A, STX8, STXBP4, SUDS3, SUSD4, SYF2, SYN3, SYNDIG1L, SYPL1, SYT1, SYT2, SYT7, SYTL2,
TADA2A, TADA3, TAF15, TAF3, TAF5L, TAF9, TAGLN3, TALDO1, TAP1, TARDBP, TBC1D10A, TBC1D23, TBC1D7, TBC1D9B, TBX15, TBX20, TCEA1, TCEANC, TDP1, TDRD3, TEAD3, TECPR1, TECR, TEF, TEX10,
TEX2, TEX22, TEX261, TFCP2L1, TFE3, TFF2, THOP1, THUMPD1, THYN1, TIAL1, TICAM2, TIGD3, TIMM10B, TIMM50, TMA7, TMBIM1, TMC6, TMED10, TMED9, TMEM102, TMEM106A, TMEM117, TMEM119, TMEM120A, TMEM125,
TMEM138, TMEM141, TMEM151A, TMEM154, TMEM161B, TMEM171, TMEM176B, TMEM203, TMEM229A, TMEM229B, TMEM243, TMEM256, TMEM38B, TMEM40, TMEM41B, TMEM43, TMEM47, TMEM50A, TMEM50B, TMEM80, TMEM87A, TMIE, TMPO, TMTC3, TMUB1,
TNFRSF19, TNIP1, TNNT1, TNRC18, TNRC6A, TOB2, TOLLIP, TOMM7, TOP1, TOP3B, TOPORS, TOR1A, TOX3, TPMT, TPT1, TRAP1, TRAPPC10, TRAPPC8, TRAPPC9, TRIM13, TRIM26, TRIM3, TRIM32, TRIM41, TRIM59,
TRIP12, TRIP13, TRMT10B, TRPC1, TRPM4, TSN, TSNAXIP1, TSPAN13, TSPAN14, TSPAN33, TSSC4, TTC12, TTC13, TTC21B, TTC34, TTC39C, TTC5, TTC7A, TTYH3, TUBA1C, TUBB4B, TUBG1, TXNDC11, TXNDC16, TXNDC17,
U2SURP, UACA, UBASH3B, UBC, UBE2D2, UBE2D3, UBE2F, UBE2L3, UBE2M, UBE2V1, UBE3B, UBL5, UBP1, UBQLN1, UBQLN4, UBR1, UBTD1, UBTF, UBXN1, UEVLD, UFL1, UGCG, UGDH, UGGT1, UNC119,
UNC50, UQCR11, UQCRH, UQCRQ, USF3, USP1, USP22, USP3, USP38, USP43, USP8, USPL1, UTP14C, UTP3, UVSSA, VAPA, VAPB, VARS1, VARS2, VDAC3, VDR, VGF, VGLL4, VPS51, VSTM5,
VSX1, VSX2, WBP1L, WBP2, WDR53, WDR75, WEE1, WFDC2, WIF1, WRNIP1, WWOX, WWTR1, XPNPEP1, XPNPEP3, XPO1, XPO6, XRCC5, YAF2, YARS2, YBX2, YEATS4, YIPF6, YPEL3, YWHAE, YWHAG,
YWHAH, YWHAQ, ZBED4, ZBTB37, ZBTB40, ZBTB7C, ZC3H12A, ZC3HAV1L, ZCCHC3, ZCCHC9, ZDHHC2, ZFAND4, ZFP28, ZFP37, ZFP42, ZFP57, ZFP64, ZFPL1, ZFPM1, ZFTRAF1, ZFYVE16, ZFYVE19, ZMYM2, ZMYND19, ZNF175,
ZNF2, ZNF213, ZNF235, ZNF24, ZNF274, ZNF280B, ZNF324, ZNF365, ZNF385A, ZNF395, ZNF408, ZNF410, ZNF438, ZNF48, ZNF516, ZNF519, ZNF536, ZNF583, ZNF592, ZNF597, ZNF608, ZNF613, ZNF644, ZNF646, ZNF655,
ZNF668, ZNF689, ZNF800, ZNFX1, ZNRF1, ZNRF3, ZPBP2, ZRSR2, ZRSR2P1, ZW10, ZXDC

Study: PMID:18555785
